Transcription factor: ZNF780A (zinc finger protein 780A)
Species: Homo sapiens
Database: DoRothEA, low-confidence levels D and E
Confidence scale: A (highest, curated) to E (lowest, predicted from motifs or co-expression)

Confidence E, positive mode of regulation (213):
RCHY1, GPRASP3, SLF2, ZNF322, CEP97, SAXO6, ZNF572, RFX7, C2orf68, KRIT1, ZNF862, CDC40, SLX4IP, EDRF1, SLC25A40, ZBTB3, ZFP14, DCLRE1C, CEPT1, FAM149B1, FBXO22, CASP8AP2, ATM, INTS2, CD47,
ZNF605, CREB1, PRR14L, SCAI, PUS7L, ZNF429, TIA1, ZNF627, ZNF780B, TRMT1L, ZFP62, RNASEL, REST, NSUN3, AASDH, POFUT3, SLC35E2B, ELMOD2, SKP2, BTRC, OSGEPL1, VPS50, ZNF518A, SPIN3, ZNF599,
MLH3, KLHL9, SPAST, ZNF607, JRK, AP5M1, GIN1, ICE2, PIGV, SLFN12, PKN2, ZKSCAN3, TTC5, ZNF616, FPGT, ZNF225, ZNF546, C2CD5, ZFP30, CGGBP1, ZSCAN30, DCAF17, PANK2, HIF1AN, TCEANC2,
ZNF540, RPAP2, TMEM68, ZNF175, ZNF691, ZNF445, ZNF816, SLC35B3, ERCC6, BICRAL, ZNF623, ZKSCAN4, ZFP3, ZKSCAN7, NCOA2, ORC4, BKGD, TGDS, MITD1, IFT80, TOGARAM1, RAD17, ZNF182, MTRF1, FANCL,
ZNF234, CDK13, KLHDC10, ZNF626, SLC38A9, ZNF737, PIGN, NFXL1, RGS17, ZNF391, COX15, POLH, GTF2A1, ZNF776, CMTR2, SIKE1, ADNP, HAUS3, EFCAB7, ZNF772, ZNF585B, SCYL3, ZNF397, PHF6, ATOSA,
TMEM260, TRMT13, ZNF2, SMARCAD1, GOPC, CBR4, NME6, PGBD4, TRMT10B, HYCC2, MED23, PTPN4, TASOR, ZNF283, RBM4B, ZNF30, JRKL, ZNF112, SASS6, RBM48, ZNF836, ZNF75D, ZSCAN26, ZBTB41, KRCC1,
ATG4C, TRIM2, ZNF223, USP33, SNRNP48, DFFB, ASTE1, BBS10, ZNF354C, WDR11, ZNF320, GABPA, RSPH3, HFE, ZNF260, ZBED11, ANKRD26, AKAP11, ZNF708, SPIN4, CCDC121, PIGM, EED, TTC9C, CPOX,
WDR5B, FIGNL1, ZNF443, MTNAP1, ZNF174, ZNF675, ZNF619, KLHL28, ZMYM1, ATF7IP, FASTKD3, ALG10B, PPIP5K2, RNF170, PTCD2, THAP6, ZNF701, KLHL12, EXOC1, ZBTB37, TEFM, ZNF107, ZNF33B, WDSUB1, C18orf54,
ZNF594, ZNF28, KBTBD7, TRIP11, CSRNP1, ETFBKMT, ZNF253, ERI2, STAM2, ZBTB14, EPG5, ZNF525, NBPF1
